Organism: Mus musculus
Source: singleCellBase
Tissue: Gland

Markers, PMID 29225342 (4):
Acta2, Krt14, Krt4, Oxtr

Cell type: Myoepithelial cells, Gland
Papers: Differentiation dynamics of mammary epithelial cells revealed by single-cell RNA sequencing
